Organism: Macaca mulatta
Source: Gene Ontology annotations
Aspect: biological process
Evidence codes: IBA biological aspect of ancestor

Genes annotated directly (1):
- PMCH (pro-melanin concentrating hormone): involved in, IBA

GO term: negative regulation of synaptic transmission, dopaminergic
Any process that stops, prevents, or reduces the frequency, rate or extent of dopaminergic synaptic transmission, the process of communication from a neuron to another neuron across a synapse using the neurotransmitter dopamine.
Identifier: GO:0032227
Synonyms: down regulation of synaptic transmission, dopaminergic; down-regulation of synaptic transmission, dopaminergic; downregulation of synaptic transmission, dopaminergic
Parent terms: is a regulation of synaptic transmission, dopaminergic; is a negative regulation of synaptic transmission
Regulates: negatively regulates synaptic transmission, dopaminergic
